Organism: Mus musculus
Source: miEAA, miRTarBase mature

microRNAs (23):
mmu-miR-105 mmu-miR-129-1-3p mmu-miR-129-2-3p mmu-miR-149-5p mmu-miR-150-5p mmu-miR-193a-3p mmu-miR-193b-3p mmu-miR-290a-3p mmu-miR-290a-5p mmu-miR-292a-3p mmu-miR-292a-5p mmu-miR-3064-5p mmu-miR-3085-3p mmu-miR-3087-3p mmu-miR-3110-5p mmu-miR-3471 mmu-miR-362-5p mmu-miR-376c-3p mmu-miR-380-3p mmu-miR-467a-5p mmu-miR-5125 mmu-miR-5127 mmu-miR-665-3p

microRNA set: Ifngr2
